# vacuolar proton-transporting V-type ATPase, V0 domain

Organism: Dictyostelium discoideum
Source: Gene Ontology annotations
Aspect: cellular component
Evidence codes: IEA electronic annotation

The V0 domain of a proton-transporting V-type ATPase found in the vacuolar membrane.

Genes annotated directly (1):
- vatM (vacuolar ATPase transmembrane subunit): part of, IEA

Identifier: GO:0000220
Synonyms: vacuolar hydrogen ion-transporting ATPase V0 domain
Parent terms: is a proton-transporting V-type ATPase, V0 domain; part of vacuolar proton-transporting V-type ATPase complex
